GO term: GDP-mannose metabolic process
Species: Canis lupus familiaris
Database: Gene Ontology annotations
Description: The chemical reactions and pathways involving GDP-mannose, a substance composed of mannose in glycosidic linkage with guanosine diphosphate.
Identifier: GO:0019673
Synonyms: GDP-mannose metabolism
Parent terms: is a nucleotide-sugar metabolic process
Child terms with annotated genes: GDP-mannose biosynthetic process (6); 'de novo' GDP-L-fucose biosynthetic process (3)
Aspect: biological process
Evidence codes: IEA electronic annotation

Genes annotated directly (2):
- GMDS (GDP-mannose 4,6-dehydratase): involved in, IEA
- GMPPB (GDP-mannose pyrophosphorylase B): involved in, IEA

Further genes annotated to more specific terms (7):
GFUS, GMPPA, HK1, MPI, PMM1, PMM2, SLC35C1
